Abnormal testis morphology
Homo sapiens, Human Phenotype Ontology gene annotations

An anomaly of the testicle (the male gonad).

Identifier: HP:0000035
Synonyms: Abnormality of the testis; Anomaly of the testes
Parent terms: is a Abnormal male external genitalia morphology
Child terms with annotated genes: Cryptorchidism (829); Testicular atrophy (16); Hydrocele testis (36); Primary testicular failure (1); Dysplastic testis (13); Testicular neoplasm (35); Abnormality of the Leydig cells (14); Testicular microlithiasis (2); Retractile testis (5); Testicular fibrosis (1); Vanishing testis (11); Testicular lipomatosis (1); Monorchism (1); Sertoli cell-only phenotype (2); Abnormality of the testis size (235); Orchitis (16); Testicular torsion (3); Ectopic testis (3); Sertoli cell hypoplasia (1)
Further genes annotated only to more specific terms: 938

Genes with this phenotype in their diseases (52):
- USB1 (U6 snRNA biogenesis phosphodiesterase 1): Dyskeratosis congenita (ORPHA:1775, occasional)
- XRCC2 (X-ray repair cross complementing 2): Fanconi anemia (ORPHA:84, occasional)
- BRIP1 (BRCA1 interacting DNA helicase 1): Fanconi anemia (ORPHA:84, occasional)
- TINF2 (TERF1 interacting nuclear factor 2): Dyskeratosis congenita (ORPHA:1775, occasional)
- COX7B (cytochrome c oxidase subunit 7B): Microphthalmia with linear skin defects syndrome (ORPHA:2556, occasional)
- NDUFB11 (NADH:ubiquinone oxidoreductase subunit B11): Microphthalmia with linear skin defects syndrome (ORPHA:2556, occasional)
- TYMS (thymidylate synthetase): Dyskeratosis congenita (ORPHA:1775, occasional)
- ERCC4 (ERCC excision repair 4, endonuclease catalytic subunit): Fanconi anemia (ORPHA:84, occasional)
- TERT (telomerase reverse transcriptase): Dyskeratosis congenita (ORPHA:1775, occasional)
- BRCA2 (BRCA2 DNA repair associated): Fanconi anemia (ORPHA:84, occasional)
- HCCS (holocytochrome c synthase): Microphthalmia with linear skin defects syndrome (ORPHA:2556, occasional)
- WRAP53 (WD repeat containing antisense to TP53): Dyskeratosis congenita (ORPHA:1775, occasional)
- FANCF (FA complementation group F): Fanconi anemia (ORPHA:84, occasional)
- GJB3 (gap junction protein beta 3): Erythrokeratodermia variabilis (ORPHA:317, occasional)
- LMNA (lamin A/C): Atypical Werner syndrome (ORPHA:79474, very frequent)
- GJB4 (gap junction protein beta 4): Erythrokeratodermia variabilis (ORPHA:317, occasional)
- NOP10 (NOP10 ribonucleoprotein): Dyskeratosis congenita (ORPHA:1775, occasional)
- NHP2 (NHP2 ribonucleoprotein): Dyskeratosis congenita (ORPHA:1775, occasional)
- KDSR (3-ketodihydrosphingosine reductase): Erythrokeratodermia variabilis (ORPHA:317, occasional)
- FANCD2 (FA complementation group D2): Fanconi anemia (ORPHA:84, occasional)
- GNAS (GNAS complex locus): McCune-Albright syndrome (ORPHA:562, frequent)
- SMARCA2 (SWI/SNF related BAF chromatin remodeling complex subunit ATPase 2): Nicolaides-Baraitser syndrome (ORPHA:3051, frequent)
- PALB2 (partner and localizer of BRCA2): Fanconi anemia (ORPHA:84, occasional)
- GJA1 (gap junction protein alpha 1): Erythrokeratodermia variabilis (ORPHA:317, occasional)
- DKC1 (dyskerin pseudouridine synthase 1): Dyskeratosis congenita (ORPHA:1775, occasional)
- FANCE (FA complementation group E): Fanconi anemia (ORPHA:84, occasional)
- BRCA1 (BRCA1 DNA repair associated): Fanconi anemia (ORPHA:84, occasional)
- RAD51C (RAD51 paralog C): Fanconi anemia (ORPHA:84, occasional)
- FANCB (FA complementation group B): Fanconi anemia (ORPHA:84, occasional)
- FANCG (FA complementation group G): Fanconi anemia (ORPHA:84, occasional)
- YWHAZ (tyrosine 3-monooxygenase/tryptophan 5-monooxygenase activation protein zeta): Popov-Chang syndrome (OMIM:618428, 1/1)
- CTC1 (CST telomere replication complex component 1): Dyskeratosis congenita (ORPHA:1775, occasional)
- NPM1 (nucleophosmin 1): Dyskeratosis congenita (ORPHA:1775, occasional)
- EHMT1 (euchromatic histone lysine methyltransferase 1): Kleefstra syndrome due to 9q34 microdeletion (ORPHA:96147, frequent)
- SLX4 (SLX4 structure-specific endonuclease subunit): Fanconi anemia (ORPHA:84, occasional)
- RAD51 (RAD51 recombinase): Fanconi anemia (ORPHA:84, occasional)
- WRN (WRN RecQ like helicase): Werner syndrome (ORPHA:902, frequent)
- UBE2T (ubiquitin conjugating enzyme E2 T): Fanconi anemia (ORPHA:84, occasional)
- FAAP100 (FA core complex associated protein 100): Fanconi anemia (ORPHA:84, occasional)
- FANCA (FA complementation group A): Fanconi anemia (ORPHA:84, occasional)
- FANCC (FA complementation group C): Fanconi anemia (ORPHA:84, occasional)
- FANCM (FA complementation group M): Fanconi anemia (ORPHA:84, occasional)
- ATM (ATM serine/threonine kinase): Ataxia-telangiectasia (ORPHA:100, occasional)
- FANCI (FA complementation group I): Fanconi anemia (ORPHA:84, occasional)
- TERC (telomerase RNA component): Dyskeratosis congenita (ORPHA:1775, occasional)
- FANCL (FA complementation group L): Fanconi anemia (ORPHA:84, occasional)
- BCS1L (BCS1 ubiquinol-cytochrome c reductase complex chaperone): Björnstad syndrome (ORPHA:123, frequent)
- RFWD3 (ring finger and WD repeat domain 3): Fanconi anemia (ORPHA:84, occasional)
- RTEL1 (regulator of telomere elongation helicase 1): Dyskeratosis congenita (ORPHA:1775, occasional)
- PARN (poly(A)-specific ribonuclease): Dyskeratosis congenita (ORPHA:1775, occasional)
- MAD2L2 (mitotic arrest deficient 2 like 2): Fanconi anemia (ORPHA:84, occasional)
- ACD (ACD shelterin complex subunit and telomerase recruitment factor): Dyskeratosis congenita (ORPHA:1775, occasional)
